Organism: Homo sapiens
Source: ChEA3 tissue library, retina
Content: genes co-expressed with the factor in samples of this tissue

Co-expressed genes (300):
SYT1, PROM1, GRAMD1B, WDR17, IMPG2, DPF3, STX3, CADM2, EPB41L2, DIRAS2, ACSL6, MAP7, TMED8, TTBK2, TPD52, GNB5, ANKRD12, CPE, NAPB, OXR1, ARFGEF1, HIPK1, FAM234B, SVOP, PLEKHM3,
CRX, MAP2, TTC3P1, PLCXD2, DENND5B, FSTL5, WASF3, UNC13B, PCARE, DNAJC6, NCOA2, HS3ST3B1, ZNF540, AGAP1, SEC24B, RP1, SLC12A6, CHD9, JAK2, CYTH1, GABRB3, AKAP9, ZC3H6, CADM1, FRMPD1,
ATP6V1B2, DNM3, UBL3, RASGRF2, ANKRD33B, KAT2B, DOK6, ESRRG, MYO3B, PPP2R2B, RPGRIP1, CACNA2D4, SYNJ1, PDE4DIP, AHI1, RALGAPA1, PTPN13, FRMPD2, MOAP1, GAD1, CCSAP, NTNG2, CC2D2A, ADCY1, PDE6C,
LRIT3, PEX5L, UBR3, SESN1, LHFPL3, BBS4, TNRC6C, AKAP11, ARL6, RNF170, CPEB3, TERF2IP, DENND4A, SNAP25, ARHGAP42, PRKACB, EPB41L5, EML5, MTMR7, NCOA1, NLK, MAK, DNAJC27, TOGARAM1, PPM1E,
ELMOD1, NRL, PCDHAC2, CPLX4, GABRR2, MYNN, TULP1, GNAT2, IFT88, ZNF385B, MARCHF1, ZBTB34, RD3, PDZPH1P, JPH3, GPATCH11, BRD10, VPS37A, NKIRAS1, SLC24A4, HOOK1, ABCA4, ARHGAP5, CLCN4, BBS7,
NSF, PPFIA2, CEP120, SSX2IP, KLHL8, AMPH, NDRG3, PPM1A, AKNA, PHC3, MADD, NR2E3, SCAPER, RCAN3, AP3M2, CHN2, SEPTIN4, UNC119, SYP, SLC1A2, GUCY2D, SPATA6, MEGF11, GPRASP1, KRT222,
PAIP2B, ZNF875, FMN1, GPR160, CACNB2, ENO2, MPP4, MAP3K1, LYST, MREG, MAP3K13, CABP5, DOP1A, CNTNAP2, CDHR1, WDR20, CAMK1D, CAMK2D, TRIM2, FEM1C, EML6, LRRC4C, LRRC8B, DOC2B, LRIT1,
FGD4, SV2B, SETD2, PRPH2, IGSF11, PSD, SYT9, CEP192, HLF, RAX2, AC025335.1, ZNF880, ANO2, AFF2, ATP8A2, YPEL2, ZRANB1, COBLL1, DLG4, FSD1L, RHPN2, RABL3, PLCH2, RP11-372E1.7, HPCAL4,
GREM2, AMIGO1, CASZ1, RNF157, SLC6A6, EZH1, ELOVL4, SH3GL2, CAMTA1, CREBRF, FOXO3, TMEM237, MTUS1, ZNF516, AIPL1, CNNM4, CAMK2B, PURB, MAOA, NECAP1, GABARAPL1, KCNB1, DSCAML1, USH2A, RIMS2,
CACNA1F, EPB41, TMEM132C, CNST, ANKRD17, FRY, TUB, LDLRAD4, ZDBF2, VPS36, TMX4, CCDC177, TDRD7, ZYG11B, ZNF791, MYO9A, PDE6B, NDNF, RS1, CDKL2, RAB18, NEURL1, GABRG3, BRAF, SLC8A1,
SCAMP5, SGIP1, KCND3, ALMS1, SNX10, LHFPL4, SAMD7, RCVRN, CCDC181, ZNF33A, KCNH2, DNM1, CLCN3, BTBD8, HERC3, ARL13B, MTMR9, TRIM23, TAPT1, KIF3A, PACSIN1, SLC25A12, SNAP91, LRIT2, KLHL11,
ZNF883, EFR3A, CTBP2, GABRG2, SECISBP2L, FRMPD2B, RUFY3, ARHGEF9, SYNPR, TULP4, SYNGR1, ITSN1, BPTF, CAMSAP1, KCNB2, UNC13C, PELI2, BICDL1, SLC12A5, GDAP1, GOLGA1, LMTK2, MXI1, PPP1R9A, FBXL17

Transcription factor: RORA (RAR related orphan receptor A)
